Organism: Homo sapiens
Source: DISEASES (Jensen lab), knowledge channel; confidence from 1 to 5

Genes annotated directly (1):
- SLC35A2 (solute carrier family 35 member A2): confidence 5, MedlinePlus

Term: congenital disorder of glycosylation type IIm
A congenital disorder of glycosylation type II that is characterized by infantile onset seizures, hypsarrhythmia, hypotonia, and severe intellectual disability with lack of speech and that has material basis in X-linked dominant inheritance of hemizygous or heterozygous mutation in the SLC35A2 gene on chromosome Xp11.23.
Identifier: DOID:0070265
Synonyms: CDG2M; CDG IIm; CDGIIm; CDG syndrome type IIm; congenital disorder of glycosylation type 2M; DEE22
Parent terms: is a congenital disorder of glycosylation type II; is a early infantile epileptic encephalopathy; is a X-linked dominant disease; is a developmental and epileptic encephalopathy
